# KDR human kinase ARCHS4 coexpression

Organism: Homo sapiens
Source: Enrichr library ARCHS4 Kinases Coexp
Set type: genes whose expression correlates most with the named gene across public RNA-seq samples
Resource: http://amp.pharm.mssm.edu/archs4

Genes (299):
AC255361.1, ACVRL1, ADAM10, ADAMTS7, ADAMTS9, ADCY4, ADGRF5, ADGRL2, ADGRL4, AFAP1L1, AL358113.1, ALG8, ANGPT2, ANXA5, APLN, APLNR, APLP2, APP, ARAP3, ARF6, ARHGAP29, ARHGAP31, ARHGAP42, ARHGEF15, ATP11A,
BCL6B, BIRC7, CABLES1, CALCRL, CALR, CALU, CAVIN1, CD276, CD34, CD93, CDC42BPB, CDH5, CDK17, CEMIP2, CGNL1, CHST1, CLDN5, CLDN6, CLEC14A, CLNS1A, COL15A1, COL18A1, COL4A1, COL4A2, CRIM1,
CTNNA1, CTNNB1, CTNND1, CYP26B1, CYYR1, DAB2, DCBLD1, DCHS1, DCUN1D5, DEGS1, DIPK1B, DIPK2B, DLC1, DOCK1, DOCK4, DOCK6, DOCK9, DYSF, ECE1, ECSCR, EDN1, EFCAB14, EFNB2, EGFL7, EHD4,
EMCN, EMP1, EOGT, EPAS1, EPHB4, ERG, ESAM, ESM1, EXOC3, EXOC3L1, EXOC3L2, F11R, F2R, F2RL2, FAM124B, FAM167B, FAM43A, FAR2, FBLIM1, FCN3, FERMT2, FGD5, FIGNL2, FLI1, FLT1,
FLT4, FRAS1, FSCN1, FZD4, G3BP1, GALNT1, GALNT18, GAPDHS, GASK1B, GDPD5, GIMAP8, GIPC3, GJA1, GJA4, GJA5, GNA14, GNG11, GPR143, GPR161, GPR4, GRK5, GSTP1, HECW2, HEY1, HEY2,
HOXD1, HSP90B1, HSPA12B, HSPG2, HYAL2, IGF2BP1, IGF2BP3, IL6ST, ITGA5, ITGA9, ITGB1, ITPRIPL2, JAG2, JAM3, JCAD, KANK3, KIF26A, KLHL4, KRT18P33, LAMA4, LAMB1, LAMB2, LAMC1, LAPTM4B, LDB2,
LIFR, LIMS4, LIN28A, LPL, LRRC32, LRRC4, LRRC8A, LUZP1, LYVE1, MAGED2, MAP4K4, MCAM, MDFI, MECOM, MITF, MMRN1, MMRN2, MTMR2, MYCT1, MYH10, N4BP3, NARS2, NDST1, NECTIN2, NHERF2,
NID1, NID2, NOS3, NOTCH1, NOTCH4, NPR1, NPR3, NQO1, NRP1, NRP2, OCA2, OIT3, OSTM1, PALD1, PALM2AKAP2, PCDH1, PCDH12, PDGFB, PDIA6, PEAR1, PECAM1, PGF, PHACTR1, PIK3C2B, PIR,
PKIG, PLEKHG1, PLK2, PLS3, PLVAP, PLXND1, PMEL, PMP22, PODXL, PPM1F, PPP6R3, PRCP, PREX2, PRICKLE1, PRND, PROS1, PTP4A3, PTPN14, PTPRB, PTPRG, PTPRM, PXDN, RAI14, RALB, RAMP2,
RAP2B, RASGRP3, RASIP1, RBPMS2, RDX, RFLNB, RGL1, RGS3, RHOB, RHOJ, ROBO4, RPS6KA2, SASH1, SCARF1, SEC14L1, SELE, SELENON, SEMA3G, SEMA4C, SEMA6A, SEPTIN2, SERPINH1, SH2B3, SH3D19, SHANK3,
SHE, SHROOM4, SIPA1L2, SLC18B1, SLC20A1, SLC24A5, SLC45A2, SMTN, SOX17, SOX18, SOX7, SPCS3, SPRY4, SPTBN1, SPTBN5, SSX4, SSX4B, TBC1D7, TDRD12, TEAD2, TEK, TFPI, TGFBR2, THSD1, TIE1,
TJP1, TLNRD1, TM4SF18, TMEM100, TMEM255B, TMEM88, TRIM71, TRPM1, TSBP1, TSPAN18, TSPAN9, TUBB6, TYR, TYRP1, UNC5B, USP22, VASH1, VCP, VWF, WWC2, WWTR1, YAP1, YES1, ZSCAN10
